# gall

Organism: Drosophila melanogaster
Source: Alliance of Genome Resources curated wild-type expression

A small region that protrudes from the superior-lateral tip of the lateral accessory lobe, just medial to the ventro-lateral protocerebrum and beneath the spur of the mushroom body. It is densely packed with synapses and sparsely surrounded by glia. Three distinct subunits can be recognized: ventral, dorsal and tip.

Genes expressed here (7):
- beat-Vc (beaten path Vc): (adult stage, in situ reporter)
- DAT (Dopamine transporter): (adult stage, in situ reporter)
- Dh44-R1 (Diuretic hormone 44 receptor 1): (adult stage, in situ reporter)
- Dop1R1 (Dopamine 1-like receptor 1): (adult stage, in situ reporter)
- Ktl (Kctd12-like): (adult stage, in situ reporter)
- sNPF (short neuropeptide F precursor): (adult stage, in situ reporter)
- tup (tailup): (adult stage, in situ reporter)

Identifier: FBbt:00040060
Synonyms: dorsal and ventral spindle bodies of IDFP; GA
Parent terms: is a synaptic neuropil domain; part of lateral domain of adult lateral accessory lobe
